GO term: valine transport
Species: Rattus norvegicus
Database: Gene Ontology annotations
Description: The directed movement of valine, 2-amino-3-methylbutanoic acid, into, out of or within a cell, or between cells, by means of some agent such as a transporter or pore.
Identifier: GO:0015829
Parent terms: is a branched-chain amino acid transport; is a neutral amino acid transport
Child terms with annotated genes: L-valine transmembrane transport (1)
Aspect: biological process
Evidence codes: IEA electronic annotation; IMP mutant phenotype; ISO sequence orthology

Genes annotated directly (3):
- Slc3a2 (solute carrier family 3 member 2): involved in, ISO
- Slc7a5 (solute carrier family 7 member 5): involved in, IMP PMID:25049270; IEA; ISO
- Slc7a8 (solute carrier family 7 member 8): involved in, IEA; ISO

Further genes annotated to more specific terms (1):
Slc43a1
